# GW4064

Organism: Homo sapiens
Source: Probes & Drugs

Targets (11):
- BLM (BLM RecQ like helicase): biochemical pActivity 4.5
- FABP1 (fatty acid binding protein 1): biochemical pActivity 4.82
- FTL (ferritin light chain): biochemical pActivity 4.5
- HSD17B13 (hydroxysteroid 17-beta dehydrogenase 13): biochemical pActivity 5.06
- KMT2A (lysine methyltransferase 2A): biochemical pActivity 5.85
- LIFR (LIF receptor subunit alpha): biochemical pActivity 5.28
- MEN1 (menin 1): biochemical pActivity 5.85
- NR1H4 (nuclear receptor subfamily 1 group H member 4): agonist; biochemical pActivity 7.8; cellular pActivity 7.04
- RECQL (RecQ like helicase): biochemical pActivity 4.5
- RORC (RAR related orphan receptor C): biochemical pActivity 5.25
- THRB (thyroid hormone receptor beta): biochemical pActivity 4.15
